# L-allo-threonine aldolase activity

Organism: Saccharomyces cerevisiae S288C
Source: Gene Ontology annotations
Aspect: molecular function
Evidence codes: IBA biological aspect of ancestor; IDA direct assay; IEA electronic annotation

Catalysis of the reaction: L-allo-threonine = glycine + acetaldehyde.

Genes annotated directly (1):
- GLY1 (threonine aldolase GLY1): enables, IDA PMID:9151955; IBA; IEA

Identifier: GO:0008732
Synonyms: L-allo-threonine acetaldehyde-lyase activity
Parent terms: is a threonine aldolase activity
